GO term: mitochondrial S-adenosyl-L-methionine transmembrane transport
Species: Mus musculus
Database: Gene Ontology annotations
Description: The process in which S-adenosyl-L-methionine is transported across a mitochondrial membrane, into or out of the mitochondrion.
Identifier: GO:1990543
Parent terms: is a S-adenosyl-L-methionine transmembrane transport
Aspect: biological process
Evidence codes: IEA electronic annotation; ISO sequence orthology; ISS sequence or structural similarity

Genes annotated directly (1):
- Slc25a26 (solute carrier family 25 (mitochondrial carrier, phosphate carrier), member 26): involved in, ISS; IEA; ISO
